Skin/Hair/Eye Pigmentation, Variation In, 8
Homo sapiens, Rat Genome Database disease ontology annotations

Identifier: DOID:9006853
Synonyms: IRF4-RELATED CONDITION; Shep8; Skin-Hair-Eye Pigmentation 8, Freckling
Parent terms: is a pigmentation disease; is a Skin Abnormalities
Evidence codes: IAGP association of genotype and phenotype

Genes annotated directly (1):
- IRF4 (interferon regulatory factor 4): IAGP from ClinVar; IAGP from OMIM; IAGP from ClinVar PMID:25741868; 1 more
